Congenital dyserythropoietic anemia
Homo sapiens, DisGeNET, curated associations

UMLS: C0002876
Class: Disease or Syndrome

Associated genes (5):
- SEC23B (SEC23 homolog B, COPII component): score 0.58; CTD, GENOMICS_ENGLAND; 1 papers
- KLF1 (KLF transcription factor 1): score 0.56; CTD, GENOMICS_ENGLAND; 2 papers
- CDIN1 (CDAN1 interacting nuclease 1): score 0.51; CTD, GENOMICS_ENGLAND; 2 papers
- CDAN1 (codanin 1): score 0.39; CTD; 0 papers
- LPIN2 (lipin 2): score 0.31; GENOMICS_ENGLAND; 2 papers
